# microtubule anchoring at centrosome

Organism: Homo sapiens
Source: Gene Ontology annotations
Aspect: biological process
Evidence codes: IBA biological aspect of ancestor; IEA electronic annotation; IGI genetic interaction; IMP mutant phenotype; ISS sequence or structural similarity

Any process in which a microtubule is maintained in a specific location in a cell by attachment to a centrosome.

Genes annotated directly (11):
- BBS4 (Bardet-Biedl syndrome 4): involved in, IMP PMID:15107855
- CCDC120 (coiled-coil domain containing 120): involved in, IGI with CCDC68 PMID:28422092; IMP PMID:28422092
- CCDC68 (coiled-coil domain containing 68): involved in, IGI with CCDC120 PMID:28422092; IMP PMID:28422092; IBA
- CEP19 (centrosomal protein 19): involved in, IMP PMID:28659385; IBA
- DCTN1 (dynactin subunit 1): involved in, IMP PMID:23386061
- HOOK3 (hook microtubule tethering protein 3): involved in, ISS
- KIF3A (kinesin family member 3A): involved in, ISS
- MAP1S (microtubule associated protein 1S): involved in, IMP PMID:17234756
- NIN (ninein): involved in, IMP PMID:23386061; IBA
- NINL (ninein like): involved in, IBA
- PCM1 (pericentriolar material 1): involved in, IEA; IBA

Identifier: GO:0034454
Parent terms: is a microtubule anchoring at microtubule organizing center
